Organism: Homo sapiens
Source: Harmonizome dataset GeneRIF Biological Term Annotations
Set type: biological term
Association: gene-biological term associations from literature-supported statements describing functions of genes
Measurement: association by literature curation

Genes (11):
- GAP43 (growth associated protein 43)
- GCG (glucagon)
- GHRL (ghrelin and obestatin prepropeptide)
- GHSR (growth hormone secretagogue receptor)
- GOLGA3 (golgin A3)
- GOLGA7 (golgin A7)
- IGF2 (insulin like growth factor 2)
- LEP (leptin)
- MBOAT4 (membrane bound ghrelin O-acyltransferase MBOAT4)
- PPT1 (palmitoyl-protein thioesterase 1)
- TNF (tumor necrosis factor)

Gene set: acylated
